Gene set: protein dephosphorylation (GO:0006470)
Species: Caenorhabditis elegans
Database: WormEnrichr library GO Biological Process AutoRIF
Set type: genes linked to the term through PubMed papers that mention both

Genes (48):
- cul-3 (Cullin family profile domain-containing protein;Cullin neddylation domain-containing protein;Cullin-3)
- egg-4 (Inactive protein-tyrosine phosphatase egg-4)
- egg-5 (Inactive protein-tyrosine phosphatase egg-5)
- zyg-1 (putative serine/threonine-protein kinase zyg-1)
- daf-16 (Forkhead box protein O)
- smg-5 (PIN domain-containing protein)
- gsp-2 (Serine/threonine-protein phosphatase PP1-beta)
- clh-3 (Chloride channel protein;Chloride channel protein clh-3)
- ppfr-1 (Serine/threonine-protein phosphatase 4 regulatory subunit 1)
- cbs-2 (Putative cystathionine beta-synthase cbs-2)
- inx-3 (Innexin-3)
- sas-5 (Spindle assembly abnormal protein 5)
- fem-3 (Sex-determination protein fem-3)
- smg-1 (Serine/threonine-protein kinase smg-1)
- smg-3 (MIF4G domain-containing protein)
- lov-1 (Location of vulva defective 1)
- lig-4 (DNA ligase IV)
- hsp-90 (Heat shock protein 90)
- rsa-1 (Serine/threonine-protein phosphatase 2A regulatory subunit rsa-1)
- rpb-7 (DNA-directed RNA polymerase II subunit RPB7)
- lin-45 (Raf homolog serine/threonine-protein kinase)
- cdk-1 (Cyclin-dependent kinase 1)
- mex-5 (Zinc finger protein mex-5)
- gsp-1 (Serine/threonine-protein phosphatase PP1-alpha)
- unc-22 (Twitchin;non-specific serine/threonine protein kinase)
- pkc-3 (Protein kinase C-like 3)
- lem-4 (Ankyrin repeat and LEM domain-containing protein 2 homolog)
- cdc-25.1 (M-phase inducer phosphatase cdc-25.1)
- mbk-2 (Dual specificity tyrosine-phosphorylation-regulated kinase mbk-2)
- smg-4 (UPF3 domain-containing protein)
- tax-6 (Serine/threonine-protein phosphatase 2B catalytic subunit)
- pph-5 (Serine/threonine specific protein phosphatases domain-containing protein;Serine/threonine-protein phosphatase 5)
- gsk-3 (Glycogen synthase kinase-3)
- mei-1 (Meiotic spindle formation protein mei-1)
- paa-1 (putative serine/threonine-protein phosphatase PP2A regulatory subunit)
- fem-1 (Sex-determining protein fem-1)
- pptr-1 (Serine/threonine-protein phosphatase 2A regulatory subunit pptr-1)
- smg-2 (Regulator of nonsense transcripts 1)
- fem-2 (Protein phosphatase fem-2)
- ced-9 (Apoptosis regulator ced-9)
- gck-3 (Germinal center kinase 3)
- apy-1 (Apyrase apy-1)
- lin-5 (Spindle apparatus protein lin-5)
- alfa-1 (ALS/FTD Associated gene homolog)
- gpr-1 (G-protein regulator 1)
- mel-26 (Protein maternal effect lethal 26;Protein roadkill)
- cil-7 (CILiary localization)
- spd-2 (Spindle-defective protein 2)
